GO term: negative regulation of oligodendrocyte differentiation
Species: Canis lupus familiaris
Database: Gene Ontology annotations
Description: Any process that stops, prevents, or reduces the frequency, rate or extent of oligodendrocyte differentiation.
Identifier: GO:0048715
Synonyms: down regulation of oligodendrocyte differentiation; down-regulation of oligodendrocyte differentiation; downregulation of oligodendrocyte differentiation
Parent terms: is a negative regulation of glial cell differentiation; is a regulation of oligodendrocyte differentiation
Regulates: negatively regulates oligodendrocyte differentiation
Aspect: biological process
Evidence codes: IEA electronic annotation

Genes annotated directly: involved in, IEA (4):
DAAM2 HES5 NOTCH1 TMEM98
